# Joubert syndrome 9

Organism: Rattus norvegicus
Source: Rat Genome Database disease ontology annotations
Evidence codes: ISO sequence orthology

A Joubert syndrome that has material basis in homozygous or compound heterozygous mutation in the CC2D2A gene on chromosome 4p15.

Genes annotated directly (4):
- Cc2d2a (coiled-coil and C2 domain containing 2A): ISO from CTD; ISO from OMIM; ISO from ClinVar PMID:16199547; 2 more
- Cep290 (centrosomal protein 290): ISO from ClinVar PMID:17576681
- Cep41 (centrosomal protein 41): ISO from ClinVar PMID:22246503
- Smad6 (SMAD family member 6): ISO from ClinVar PMID:28492532

Shown not to apply (1):
- Cc2d2a : no association, ISO PMID:22241855

Identifier: DOID:0111004
Synonyms: JBTS9
Parent terms: is a Joubert syndrome; is a digenic disease; is a intellectual disability; is a kidney disease; is a Eye Abnormalities
